GO term: aminocarboxymuconate-semialdehyde decarboxylase activity
Species: Homo sapiens
Database: Gene Ontology annotations
Description: Catalysis of the reaction: 2-amino-3-carboxymuconate 6-semialdehyde + H+ = 2-aminomuconate 6-semialdehyde + CO2.
Identifier: GO:0001760
Synonyms: ACMSD activity
Parent terms: is a carboxy-lyase activity
Aspect: molecular function
Evidence codes: IDA direct assay; IEA electronic annotation

Genes annotated directly (1):
- ACMSD (aminocarboxymuconate semialdehyde decarboxylase): enables, IDA PMID:12140278; IDA PMID:17288562; IDA PMID:25392945; IEA

Shown not to apply (1):
- ACMSD : enables, IDA PMID:17288562
